chemotaxis variant
Caenorhabditis elegans, WormBase phenotype annotations

Any variation in the directed movement of a worm in response to a specific chemical concentration gradient compared to control. Directed movement may be towards a higher concentration (positive chemotaxis) or towards a lower concentration (negative chemotaxis).

Identifier: WBPhenotype:0001434
Parent terms: is a chemosensory response variant
Child terms with annotated genes: negative chemotaxis variant (92); positive chemotaxis variant (143)

Genes whose perturbation gives this phenotype (42):
- cbp-1 (Protein cbp-1): (RNAi) WBPaper00053285
- ceh-48 (One cut domain family member): (allele) WBPaper00067355
- che-1 (C2H2-type domain-containing protein;Transcription factor che-1): (allele) WB:WBVar00095112
- che-15: (allele) WB:WBVar01429518
- daf-10 (Intraflagellar transport protein 122 homolog): (allele) WB:WBVar00143964
- daf-11 (Receptor-type guanylate cyclase daf-11;guanylate cyclase): (allele) WB:WBVar00088554
- daf-19 (RFX-like transcription factor daf-19): (allele) WBPaper00004071; (RNAi) WBPaper00038071
- daf-41 (Co-chaperone protein daf-41): (allele) WBPaper00046600
- daf-6 (SSD domain-containing protein): (allele) WB:WBVar00143954
- DL2.1 (ncRNA): (allele) WBPaper00045410
- DL2.2 (ncRNA): (allele) WBPaper00045410
- dnj-14 (J domain-containing protein): (allele) WBPaper00045410
- dyf-1 (Tetratricopeptide repeat protein 30 homolog): (allele) WB:WBVar00089131
- dyf-11 (TRAF3-interacting protein 1): (allele) WB:WBVar00089143
- dyf-13 (Intraflagellar transport protein 56 homolog): (allele) WB:WBVar00089147
- dyf-2 (WD repeat-containing protein dyf-2): (allele) WB:WBVar00088705
- dyf-3 (Clusterin-associated protein 1 homolog): (allele) WB:WBVar00088613
- dyf-4 (Protein dyf-4): (allele) WB:WBVar00088603
- dyf-5 (Serine/threonine-protein kinase dyf-5): (allele) WB:WBVar00089150
- dyf-6 (Intraflagellar transport protein 46 homolog): (allele) WB:WBVar00088609
- dyf-7 (Protein dyf-7): (allele) WB:WBVar00088701; (allele) WB:WBVar00088703
- dyf-9: (allele) WB:WBVar00090196; (allele) WB:WBVar00242491
- egl-19 (Voltage-dependent L-type calcium channel subunit alpha): (RNAi) WBPaper00056333
- flp-20 (FMRF-Like Peptide): (allele) WBPaper00049074
- gcy-22 (Receptor-type guanylate cyclase gcy-22): (allele) WB:WBVar00251259
- glit-1 (Neuroligin-like protein glit-1): (allele) WBPaper00045410
- glr-7 (GLutamate Receptor family (AMPA)): (allele) WB:WBVar00250788
- gpa-3 (Guanine nucleotide-binding protein alpha-3 subunit): (allele) WBPaper00003465
- hlh-15 (Helix-loop-helix protein 15): (allele) WB:WBVar00250788
- hsp-90 (Heat shock protein 90): (allele) WB:WBVar00095113
- mec-4 (Degenerin mec-4): (allele) WBPaper00049074
- npr-19 (G-protein coupled receptors family 1 profile domain-containing protein): (allele) WBPaper00065299
- odr-3 (Guanine nucleotide-binding protein alpha-17 subunit): (allele) WB:WBVar00090361
- odr-7 (Nuclear hormone receptor family member odr-7): (allele) WBPaper00050668; (allele) WBPaper00067122
- osm-3 (Osmotic avoidance abnormal protein 3): (allele) WB:WBVar00095126
- osm-7 (uncharacterized protein): (allele) WB:WBVar00090198
- rab-3 (Ras-related protein Rab-3): (allele) WB:WBVar00275339; (allele) WB:WBVar00275340
- sax-3 (Protein sax-3): (allele) WBPaper00003665
- snx-3 (Sorting nexin-3): (allele) WBPaper00053421
- tax-4 (Cyclic nucleotide-gated channel): (allele) WB:WBVar00095116
- tba-5 (Tubulin alpha chain): (allele) WB:WBVar00143960
- tbb-4 (Tubulin beta-4 chain): (allele) WB:WBVar00242496

Further genes annotated to more specific terms (166):
21ur-5298, age-1, akt-1, apl-1, atp-3, avr-14, avr-15, C32C4.16, C42D8.13, cat-2, cdkr-3, ceh-36, che-10, che-11, che-12, che-13, che-14, che-16, che-2, che-3, che-6, che-7, cmd-1, ctbp-1, daf-12,
daf-16, daf-18, daf-2, daf-25, daf-7, dgk-1, dop-1, dop-3, dos-1, dos-2, dyf-17, dyf-18, eat-3, eat-4, egl-10, egl-30, egl-32, egl-4, egl-9, egli-1, eos-1, eos-2, exp-1, F10C2.10, F10C2.3,
F26D11.17, fipp-1, frh-1, fzo-1, gcy-1, gcy-14, gcy-27, gcy-28, gcy-33, gcy-34, gcy-4, gcy-6, glp-1, glr-2, glt-7, goa-1, gpb-1, gpc-1, gpc-2, grk-2, H01G02.4, heri-1, hif-1, hlh-17, hsd-2,
hyls-1, inx-19, itr-1, K01A2.12, kap-1, kars-1, kvs-1, lag-2, let-60, lim-4, lin-12, lin-45, lst-1, lsy-6, mdss-1, mec-1, mec-2, mec-8, mek-2, mksr-2, mor-1, mor-2, mpk-1, mps-1, mps-2,
mps-3, myrf-1, ncs-1, neg-1, nhr-27, nlg-1, nmgp-1, nrf-5, nsy-1, ocr-2, odr-1, odr-10, odr-2, odr-4, odr-5, odr-6, odr-8, olrn-1, osm-1, osm-10, osm-11, osm-12, osm-5, osm-6, osm-8,
osm-9, osr-1, oxi-1, pkc-1, pmp-4, ptc-1, ptl-1, qua-1, R13H8.3, R13H8.4, R13H8.5, R13H8.6, rgs-2, rgs-3, rict-1, rpi-2, scc-2, selt-1.1, ser-1, ser-5, ser-7, sgo-1, sinh-1, skn-1, str-2,
tax-2, tax-6, tph-1, ttx-7, uba-5, unc-44, unc-7, unc-86, vab-3, vha-6, W02B3.8, wdr-60, Y48G1A.8, ZK1290.18, ZK507.7, ZK507.t1
